Organism: Homo sapiens
Source: Enrichr library Virus-Host PPI P-HIPSTer 2020
Set type: human proteins that interact, or are predicted to interact, with a virus or viral protein
Resource: http://phipster.org/

Genes (13):
BRCA1, CTNNB1, GRB2, SFN, SRC, STAT1, STAT3, YWHAB, YWHAE, YWHAG, YWHAH, YWHAQ, YWHAZ

Gene list: Human herpesvirus 3 strain Dumas envelope glycoprotein gB
